Organism: Homo sapiens
Source: DSigDB
Evidence: Therapeutic Target Database

Inhibitor (7):
- CA6 (carbonic anhydrase 6)
- CA14 (carbonic anhydrase 14)
- CA2 (carbonic anhydrase 2)
- CA4 (carbonic anhydrase 4)
- CA9 (carbonic anhydrase 9)
- CA12 (carbonic anhydrase 12)
- CA1 (carbonic anhydrase 1)

Compound: BENZOLAMIDE
